GO term: repair of mitotic kinetochore microtubule attachment defect
Species: Sus scrofa
Database: Gene Ontology annotations
Description: The mitotic cell cycle process where kinetochore microtubule attachment defects are corrected.
Identifier: GO:0140273
Synonyms: correction of mitotic kinetochore microtubule attachment defects; repair of mitotic kinetochore microtubule attachment defects
Parent terms: is a repair of kinetochore microtubule attachment defect; is a mitotic cell cycle process; part of mitotic metaphase chromosome alignment
Aspect: biological process
Evidence codes: ISS sequence or structural similarity

Genes annotated directly (1):
- AURKB (aurora kinase B): involved in, ISS
